# decreased pancreatic alpha cell number

Organism: Mus musculus
Source: Mouse Genome Informatics, Mammalian Phenotype annotations of single-gene genotypes

reduction in the number of the cells of the pancreas that secrete glucagon

Genes whose perturbation gives this phenotype (13):
- Glis3 (GLIS family zinc finger 3): Glis3<tm1Hiha>/Glis3<tm1Hiha> PMID:19481545; Glis3<tm1.2Chan>/Glis3<tm1.2Chan> PMID:21786021
- Aqp7 (aquaporin 7): Aqp7<tm1Chan>/Aqp7<tm1Chan> PMID:17576812
- Ins2 (insulin II): Ins2<tm1Delt>/Ins2<+> PMID:15587270
- Neurod1 (neurogenic differentiation 1): Neurod1<tm1Mjts>/Neurod1<tm1Mjts> PMID:9308961
- Ptf1a (pancreas specific transcription factor, 1a): Ptf1a<tm1Pkwe>/Ptf1a<tm1Pkwe> PMID:9851981
- Sec23b (SEC23 homolog B, COPII coat complex component): Sec23b<Gt(AD0407)Wtsi>/Sec23b<Gt(AD0407)Wtsi> PMID:22745161
- Cacna1e (calcium channel, voltage-dependent, R type, alpha 1E subunit): Cacna1e<tm1.1Tsch>/Cacna1e<tm1.1Tsch> PMID:15630454
- Insm1 (insulinoma-associated 1): Insm1<tm1Cbm>/Insm1<tm1Cbm> PMID:16951258
- Nkx2-2 (NK2 homeobox 2): Nkx2-2<tm1Jlr>/Nkx2-2<tm1Jlr> PMID:9584121
- Dach1 (dachshund family transcription factor 1): Dach1<tm1Krs>/Dach1<tm1Krs> PMID:20869363
- Onecut1 (one cut domain, family member 1): Onecut1<tm1Flem>/Onecut1<tm1Flem> PMID:10825208
- Betalinc1: Betalinc1<tm1Suss>/Betalinc1<tm1Suss> PMID:26944677
- Zfp800 (zinc finger protein 800): Zfp800<em1Mgn>/Zfp800<em1Mgn> PMID:33653874

Further genes annotated to more specific terms (5):
- Neurog3 (neurogenin 3)
- Isl1 (ISL1 transcription factor, LIM/homeodomain)
- Eif2ak3 (eukaryotic translation initiation factor 2 alpha kinase 3)
- Pax6 (paired box 6)
- Arx (aristaless related homeobox)

Identifier: MP:0009177
Synonyms: decreased glucagon-secreting cell number; decreased pancreatic A cell number; reduced glucagon-secreting cell number; reduced pancreatic A cell number; reduced pancreatic alpha cell number
Parent terms: is a abnormal pancreatic alpha cell number
Child terms with annotated genes: absent pancreatic alpha cells (7)
